# regulation of response to oxidative stress (GO:1902882)

Organism: Drosophila melanogaster
Source: FlyEnrichr library GO Biological Process GeneRIF Predicted zscore
Set type: genes predicted for the term from their co-expression with genes already linked to it

Genes (57):
Ada2b Apc2 bam BigH1 cact cav Cbl Cdc6 Cdk1 Cdk2 CG6927 CycA dco Drep2 ea eIF4B elgi for gcl GILT1 gnu Gos28 gus gwl Hpf1
icln Jabba krz lok Lsd-2 Mad mad2 Mcm10 me31B MED22 mol mtrm Nadk1b Nedd8 Pbp95 pim pn Prx3 Psf2 Pxt retn Sf3b5 SkpA Sod3 Sps2
Stim STUB1 SuUR Tctp Tl tor Traf6
